Organism: Mus musculus
Source: TFLink, small- and large-scale evidence

Targets (1):
Foxc1

Transcription factor: Il10 (interleukin 10)
